Organism: Homo sapiens
Source: HGNC gene groups

Members (4):
MIR543, MIR329-1, MIR329-2, MIR495

Gene group: MicroRNA MIR329 family
References: PMID:24126940.
Identifier: HGNC group 1771
Parent terms: subgroup of MicroRNAs (MIR)
